GO term: late endosome to vacuole transport
Species: Drosophila melanogaster
Database: Gene Ontology annotations
Description: The directed movement of substances from late endosomes to the vacuole. In yeast, after transport to the prevacuolar compartment, endocytic content is delivered to the late endosome and on to the vacuole. This pathway is analogous to endosome to lysosome transport.
Identifier: GO:0045324
Parent terms: is a vacuolar transport; is a vesicle-mediated transport
Child terms with annotated genes: late endosome to vacuole transport via multivesicular body sorting pathway (25)
Aspect: biological process
Evidence codes: IBA biological aspect of ancestor; IEA electronic annotation

Genes annotated directly (1):
- Vps15 (Vacuolar protein sorting 15): involved in, IEA; IBA

Genes annotated directly: involved in, IBA (5):
Vps24, Vps2, Atg6, CHMP2B, Chmp1

Further genes annotated to more specific terms (21):
Bulli Ccz1 CG2224 CG5498 Hrs lsn Mon1 mop Mvb12 shrb Stam TSG101 Vps20 Vps25 Vps28 Vps36 Vps37B Vps4 Vps60 Vsp37A Vta1
